Compounds and their targets, DGIdb
Organism: Homo sapiens

Combined PR1/WT1 vaccine: PRTN3 (TTD); WT1 (TTD)
COMPOUND 11 [PMID: 29442501]: PRTN3 (inhibitor; GuideToPharmacology)
AZAPRO-3: PRTN3 (inhibitor; GuideToPharmacology)
CAR-T cells targeting PSCA: PSCA (TTD)
AUTOLOGOUS PROSTATE STEM CELL ANTIGEN-SPECIFIC CAR T CELLS BPX-601: PSCA (TTD)
Anti-PSCA mab: PSCA (TTD)
CAR-T Cells targeting PSCA: PSCA (TTD)
ANTI-PSCA MONOCLONAL ANTIBODY AGS-1C4D4: PSCA (TdgClinicalTrial)
MK-4721: PSCA (inhibitor; ChEMBL, TdgClinicalTrial)
ELND006: PSEN1 (inhibitor; GuideToPharmacology)
AZ4800: PSEN1 (inhibitor; GuideToPharmacology)
SCH-900229: PSEN1 (inhibitor; GuideToPharmacology)
CHF-5074: PSEN1 (inhibitor; GuideToPharmacology); GLUL (TTD)
US9132129, Cpd023: PSIP1 (TTD)
US9132129, Cpd002: PSIP1 (TTD)
US9132129, Cpd047: PSIP1 (TTD)
COMPOUND 3B [PMID: 24946214]: PSMB1 (inhibitor; GuideToPharmacology)
CLASTO-LACTACYSTIN BETA-LACTONE: PSMB2 (DTC); PSMB5 (DTC)
BELACTOSIN A: PSMB5 (DTC); PSMB8 (DTC)
WLL-VS: PSMB5 (inhibitor; GuideToPharmacology)
NIC-0102: PSMB5 (inhibitor; GuideToPharmacology)
LACTACYSTIN: PSMB8 (DTC); PSMB5 (DTC)
HT1042: PSMB8 (inhibitor; GuideToPharmacology)
ONX-0914: PSMB8 (inhibitor; GuideToPharmacology)
LEXIPAFANT: PTAFR (TTD)
YM-264: PTAFR (TTD)
PLATELET ACTIVATING FACTOR: PTAFR (agonist; GuideToPharmacology)
2-O-ETHYL-PAF C-16: PTAFR (agonist; GuideToPharmacology)
ENANTIO PAF C-16: PTAFR (agonist; GuideToPharmacology)
2-O-METHYL-PAF C-18: PTAFR (agonist; GuideToPharmacology)
RUPATADINE: PTAFR (inhibitor; ChEMBL, GuideToPharmacology, TTD); HRH1 (inhibitor; ChEMBL, GuideToPharmacology, TTD)
RP-52770: PTAFR (inhibitor; GuideToPharmacology)
SDZ 64-412: PTAFR (inhibitor; GuideToPharmacology)
APAFANT: PTAFR (inhibitor; GuideToPharmacology)
PCA 4248: PTAFR (inhibitor; GuideToPharmacology)
FOROPAFANT: PTAFR (inhibitor; GuideToPharmacology)
SCH 37370: PTAFR (inhibitor; GuideToPharmacology)
ABT-491: PTAFR (inhibitor; GuideToPharmacology)
BN 50739: PTAFR (inhibitor; GuideToPharmacology)
BEPAFANT: PTAFR (inhibitor; GuideToPharmacology)
